Organism: Homo sapiens
Source: Probes & Drugs

Targets (4):
- OPRM1 (opioid receptor mu 1): cellular pActivity 5.86
- OPRD1 (opioid receptor delta 1): cellular pActivity 6.06
- OPRL1 (opioid related nociceptin receptor 1): cellular pActivity 8.56
- OPRK1 (opioid receptor kappa 1): cellular pActivity 6.62

Compound: PD091269
